Phenotype: abnormal epididymis physiology
Species: Mus musculus
Database: Mouse Genome Informatics, Mammalian Phenotype annotations of single-gene genotypes
Description: any functional anomaly of the elongated structure connected to the posterior surface of the testis that transports, stores, and matures spermatozoa between testis and vas deferens
Identifier: MP:0014190
Synonyms: abnormal epididymal physiology
Parent terms: is a abnormal male reproductive system physiology
Child terms with annotated genes: epididymis inflammation (6); abnormal epididymal cell proliferation (3)

Genes whose perturbation gives this phenotype (1):
- Ncoa5 (nuclear receptor coactivator 5): Ncoa5<tm1Hxia>/Ncoa5<+> PMID:31664153

Further genes annotated to more specific terms (7):
- Gt(ROSA)26Sor (gene trap ROSA 26, Philippe Soriano)
- Ido1 (indoleamine 2,3-dioxygenase 1)
- Lgr4 (leucine-rich repeat-containing G protein-coupled receptor 4)
- Lhcgr (luteinizing hormone/choriogonadotropin receptor)
- Relb (Relb proto-oncogene, NFKB subunit)
- Sytl1 (synaptotagmin-like 1)
- Upk1a (uroplakin 1A)
